Disease: primary ovarian insufficiency
Species: Xenopus laevis
Database: Alliance of Genome Resources disease annotations
Description: An ovarian disease where ovaries do not produce estrogen despite high levels of circulating gonadotropins in women under 40.
Identifier: DOID:5426
Synonyms: gonadotropin resistant ovary syndrome; INHERITED PRIMARY OVARIAN FAILURE; POF; premature ovarian failure; premature ovarian insufficiency; resistant ovary syndrome
Parent terms: is a Primary Ovarian Failure
Child terms with annotated genes: primary ovarian insufficiency 1 (2); primary ovarian insufficiency 2A (2); primary ovarian insufficiency 2B (2); primary ovarian insufficiency 3 (2); primary ovarian insufficiency 6 (1); primary ovarian insufficiency 7 (2); primary ovarian insufficiency 8 (1); primary ovarian insufficiency 9 (1); primary ovarian insufficiency 10 (1); primary ovarian insufficiency 13 (1); primary ovarian insufficiency 14 (2); primary ovarian insufficiency 15 (1); primary ovarian insufficiency 16 (2); primary ovarian insufficiency 17 (1); primary ovarian insufficiency 18 (2); primary ovarian insufficiency 19 (1)
Evidence codes: IEA electronic annotation

Associated genes (16):
- tp63.L (tumor protein p63 L homeolog): implicated via orthology, IEA based on TP63 (Hsa)
- msh4.L (mutS homolog 4 L homeolog): implicated via orthology, IEA based on MSH4 (Hsa)
- bmp15.L (bone morphogenetic protein 15 L homeolog): implicated via orthology, IEA based on BMP15 (Hsa)
- fanca.L (FA complementation group A L homeolog): implicated via orthology, IEA based on FANCA (Hsa)
- spata22.L (spermatogenesis associated 22 L homeolog): implicated via orthology, IEA based on SPATA22 (Hsa)
- dis3.L (DIS3 homolog, exosome endoribonuclease and 3'-5' exoribonuclease L homeolog): implicated via orthology, IEA based on DIS3 (Hsa)
- bbs9.L (Bardet-Biedl syndrome 9 L homeolog): implicated via orthology, IEA based on BBS9 (Hsa)
- polg.L (polymerase (DNA) gamma, catalytic subunit L homeolog): implicated via orthology, IEA based on POLG (Hsa)
- mga.L (MGA, MAX dimerization protein L homeolog): implicated via orthology, IEA based on MGA (Hsa)
- diaph2.L (diaphanous related formin 2 L homeolog): implicated via orthology, IEA based on DIAPH2 (Hsa)
- sycp2l.L (synaptonemal complex protein 2 like L homeolog): implicated via orthology, IEA based on SYCP2L (Hsa)
- diaph2.S (diaphanous related formin 2 S homeolog): implicated via orthology, IEA based on DIAPH2 (Hsa)
- sycp2l.S (synaptonemal complex protein 2 like S homeolog): implicated via orthology, IEA based on SYCP2L (Hsa)
- tp63.S (tumor protein p63 S homeolog): implicated via orthology, IEA based on TP63 (Hsa)
- meiob.L (meiosis specific with OB domains L homeolog): implicated via orthology, IEA based on MEIOB (Hsa)
- xpo5.S (exportin 5 S homeolog): implicated via orthology, IEA based on XPO5 (Hsa)

Further genes annotated to more specific terms (22):
- figla.L (folliculogenesis specific bHLH transcription factor L homeolog)
- hsf2bp.L (heat shock transcription factor 2 binding protein L homeolog)
- fmr1.S (fragile X messenger ribonucleoprotein 1 S homeolog)
- nr5a1.S (nuclear receptor subfamily 5 group A member 1 S homeolog)
- fancm.L (FA complementation group M L homeolog)
- foxl2.L (forkhead box L2 L homeolog)
- nr5a1.L (nuclear receptor subfamily 5 group A member 1 L homeolog)
- fmr1.L (fragile X messenger ribonucleoprotein 1 L homeolog)
- gdf9.L (growth differentiation factor 9 L homeolog)
- foxl2.S (forkhead box L2 S homeolog)
- msh5.L (mutS homolog 5 L homeolog)
- bnc1.S (basonuclin zinc finger protein 1 S homeolog)
- hfm1.L (HFM1, ATP-dependent DNA helicase homolog L homeolog)
- bnc1.L (basonuclin zinc finger protein 1 L homeolog)
- mcm8.L (minichromosome maintenance 8 homologous recombination repair factor L homeolog)
- stag3.L (STAG3 cohesin complex component L homeolog)
- xrcc2.S (DNA repair protein XRCC2-like S homeolog)
- six6os1p.L (six6 opposite strand partial transcript L homeolog)
- gdf9.S (growth differentiation factor 9 S homeolog)
- six6os1.S (six6 opposite strand transcript 1 S homeolog)
- pof1b.S (POF1B, actin binding protein S homeolog)
- pof1b.L (POF1B, actin binding protein L homeolog)
